Organism: Homo sapiens
Source: Enrichr library Rummagene signatures
Set type: gene sets mined from supplementary tables of open-access papers
Resource: https://rummagene.com/

Labelled down (315):
SPRY2, ORC6, KNTC1, FIGNL1, BDKRB1, NEURL1B, BRIP1, NSD2, HMGB2, H4C16, MTFR2, PARPBP, KNL1, PLEK2, TIPIN, H4C8, KIF22, LRRC8C, SKA3, NCAPD2, RAD54B, CCNA2, POLQ, H2AX, RFC4,
BUB1B, NCEH1, APOBEC3H, KIF11, CDCA8, DNER, ZWILCH, MKI67, CDCA4, CDKN3, DCK, TTK, CDCA2, CCNB1, CENPH, SALL1, DEPDC1, SACK1D, H4C3, ANLN, SAPCD2, CXCL3, CDT1, ZNF367, SKA1,
MCM3, BCL2A1, ADTRP, H4C5, GINS1, H4C6, WDHD1, LRR1, ASF1B, RASD2, DNMT1, E2F7, H4C1, FANCG, H4C15, CCNB2, OIP5, NCAPD3, MCM7, FOXQ1, UBE2C, LMNB1, GINS4, KIF15, ECT2,
EPHB1, NEMP1, PODXL, MELK, STEAP1, KIF4A, FOXM1, HAS1, SNAI1, BUB1, FGF5, NCAPG2, DLGAP5, ERCC6L, APOBEC3F, ORC1, KIF20B, CCNE2, NDC1, RBL1, MET, CENPN, DEPDC1B, MASTL, AURKA,
RAD51AP1, CIT, PRC1, CDK2, UBE2T, CENPE, TM4SF1, STIL, SGO2, POLE2, FRMD3, PSRC1, HMMR, PRR11, CDK1, SPRY4, ARHGAP11A, RFC3, ANP32E, PTTG3P, MAD2L1, GINS3, ATAD2, GTSE1, POC1A,
NUF2, MCM10, TPX2, ESPL1, NCAPH, MCM2, DUSP5, WDR76, DNAJC9, GRB14, NEIL3, THBD, CXCL1, RNF128, DSN1, BORA, ETV1, KIF4B, ZNF536, MCM4, CENPW, TYMS, MLPH, FBXO5, CEP55,
H4C11, ID1, PSMC3IP, ITGA2, SCUBE3, TFPI2, BIRC5, E2F8, DDX39A, CXCL2, DKK1, CHAC2, H4C13, CHAF1B, APOBEC3G, MARCKSL1, PRIM1, CENPU, EXO1, DBF4, TRAIP, SPIN4, MMP10, KIFC1, CKS2,
GAS2L3, G0S2, DNASE1L3, NCAPG, CENPM, NUSAP1, CHEK1, FEN1, TROAP, PDSS1, CD274, CDCA5, ESM1, FCRLB, CCDC15, GRAMD1C, CHTF18, PTGER2, PTTG1, PHF19, TCF19, PBK, H4C12, MCM5, KIF2C,
DDIT4L, VAT1L, PRKAR2B, PTTG2, TMEM158, CDC25C, CXCL5, MIS18A, BMAL2, HJURP, TK1, HAUS1, TOP2A, KIF18A, GMNN, CDC45, H4C2, PRKG2, TRIP13, S1PR1, BRI3BP, FANCI, CDC6, CKAP2L, RFC5,
MND1, KIF14, NUP35, CDC20, CENPA, BRCA1, PNP, KIF18B, STC1, RRM1, RMI2, DCLRE1B, LMNB2, TJP2, MYO10, BARD1, H4C14, IL33, KIF23, NEK2, DDIAS, SMC2, PHLDA1, PLK1, SPC25,
APOBEC3B, HYLS1, ASPM, EDNRA, NETO2, H4C4, RFWD3, GPAT3, CENPL, RNASEH2A, POLA1, GINS2, NET1, PENK, NOG, EZH2, RACGAP1, PIMREG, DTYMK, CDC7, FAM107B, SMC4, APOBEC3D, CNIH3, HELLS,
CEP128, DTL, CKAP2, RFC2, SSX2IP, H4C9, ZWINT, SHCBP1, ITGA6, HAUS8, ABTB3, LBR, NDC80, RPL39L, NEFM, LRP8, CENPQ, TACC3, VRK1, PLK4, ID3, CDCA3, RGS4, LIN9, SPAG5,
CXCL6, SPC24, STEAP1B, BLM, MMP12, CENPK, KIF20A, CENPF, RRM2, TMSB15A, MTAP, SCARA3, GEN1, KNSTRN, PCLAF

Gene set: PMC7930333-Table 1.XLSX-Exp 1-2 Down-Regulated genes-Unnamed 22
Study: PMC7930333
